# UBQLN1

Organism: Homo sapiens
Source: miEAA, miRTarBase mature

microRNAs (24):
- hsa-miR-4662a-3p
- hsa-miR-577
- hsa-miR-5584-3p
- hsa-miR-6811-3p
- hsa-miR-3168
- hsa-miR-539-5p
- hsa-miR-6514-3p
- hsa-miR-155-5p
- hsa-miR-210-3p
- hsa-miR-100-5p
- hsa-miR-6894-3p
- hsa-miR-200c-3p
- hsa-miR-570-3p
- hsa-miR-6797-3p
- hsa-miR-1914-5p
- hsa-miR-331-3p
- hsa-miR-6076
- hsa-miR-6874-3p
- hsa-miR-136-5p
- hsa-miR-148b-5p
- hsa-miR-484
- hsa-miR-6771-3p
- hsa-miR-544a
- hsa-miR-4482-3p
